Set: MATK
Species: Homo sapiens
Database: Harmonizome dataset KEA Substrates of Kinases
Description: megakaryocyte-associated tyrosine kinase. The protein encoded by this gene has amino acid sequence similarity to Csk tyrosine kinase and has the structural features of the CSK subfamily: SRC homology SH2 and SH3 domains, a catalytic domain, a unique N terminus, lack of myristylation signals, lack of a negative regulatory phosphorylation site, and lack of an autophosphorylation site. This protein is thought to play a significant role in the signal transduction of hematopoietic cells. It is able to phosphorylate and inactivate Src family kinases, and may play an inhibitory role in the control of T-cell proliferation. This protein might be involved in signaling in some cases of breast cancer. Three alternatively spliced transcript variants that encode different isoforms have been described for this gene. [provided by RefSeq, Jul 2008] (NCBI Entrez Gene Database, 4145)
Link: http://www.ncbi.nlm.nih.gov/gene/4145
Set type: kinase
Association: substrate-kinase associations from low-throughput or high-throughput phosphoproteomics data
Measurement: association by data aggregation

Genes (5):
LYN, ERBB2, KIT, SRC, NTRK1
